# ZNF479 (zinc finger protein 479)

Organism: Homo sapiens
Source: ChEA3 tissue library, colon
Content: genes co-expressed with the factor in samples of this tissue

Co-expressed genes (300):
OR8I1P, RPS26P30, RP11-497K15.1, RP11-1094M14.7, CTC-534B23.1, RP11-269G24.8, TBC1D3P2, RP11-445J14.1, CBLN4, RFESDP1, RP11-404K5.2, ART1, RP11-330C7.3, RP11-748H22.2, YWHAZP5, CTC-563A5.4, ABCC12, SAPCD2P2, BCAP31P1, RP11-346C16.2, PNLIPP1, UPF3AP3, DUX4L32, OR7E162P, RP11-365H23.1,
RP11-613H2.2, ZPR1P1, RP13-93L13.2, PSMC1P6, AC125238.2, SLC24A5, KRT87P, C2orf66, LRRIQ4, ARL6IP1P3, RP11-476M19.1, SLC25A47P1, RP11-603K19.1, RP11-393I2.2, IGHVII-28-2, PGBDF, OR9Q1, C10orf67, RP11-494M8.1, KRT14, UBTFL11, RP11-424M22.1, OR5T1, OR2B3, DEFB106B,
RP1-274L7.3, RP11-1059L18.1, FTLP18, RP11-326A19.2, CTC-280C13.1, RP1-72A23.1, GRPEL2P1, RP11-428I12.1, RPSAP35, COPS8P3, RP11-14J7.7, PSMB7P1, GSG1L2, MRPS17P3, RP11-737F10.1, TRIAP1P1, RP11-317G22.2, SLC20A1P2, RP3-419C19.3, OR4C48P, OR9I3P, RP11-15D14.2, RP11-44N17.2, RP11-744J10.2, OR8H2,
RP11-162I7.2, BUD31P1, OR6R1P, PABPC1P9, OR4A16, OR2U2P, GCSHP2, OR5G1P, CHCHD2P5, RP5-1092L12.2, RP1-154J13.2, TAS2R16, MTND1P26, RP3-378P9.2, RP11-163O19.11, HIGD1AP2, RP11-542E6.3, IFNA6, CTC-311G1.2, ICE2P1, RP11-390F10.3, RP11-468N14.12, RP11-313I2.7, VENTXP7, NEK4P3,
GMCL2, CTD-2183H9.3, CUL1P1, AC000077.2, RP11-967K21.2, MTND1P2, OR5H7P, TMEM202, RP11-360K13.2, AC008746.10, NANOGNBP2, GTF2IP22, MTND2P26, RPL21P43, RP11-30P6.1, RP11-203I16.7, RP11-59K5.1, RP11-18O15.1, RP11-386B1.1, OR5AN2P, MTND4P8, RPS12P10, CNN2P2, RP11-747E23.1, GPR148,
NDUFA5P1, RP11-56P9.11, EEF1A1P40, GYG1P2, RP11-9G10.1, CTD-2006C1.10, GTF3AP6, MTND2P15, RPS28P8, IFNWP5, VN1R64P, RP11-843B15.1, TRAV7, POU5F1P7, AC112220.2, OR1J1, USP17L2, OR10Q2P, AP000648.3, RPSAP22, NARS1P2, HMGB1P25, RP11-626I20.2, GJE1, OR6Y1,
ZNF840P, RP11-556O9.4, RPL23AP80, RPL34P3, RP11-98E6.1, DUTP8, SPATA31A1, PIGPP4, FCF1P6, OR8J1, OR10AK1P, AP000936.5, RP11-360A9.3, MRPS21P6, CTC-457E21.4, GLYATL3, RP11-289E15.1, HSPE1P14, ANKRD20A10P, OR4K12P, RP11-1036E20.7, RP11-189G24.2, ETF1P3, FRG2DP, RP11-597K23.1,
SPZ1, RP11-95P2.4, RPL21P54, ELOCP3, OOSP1P2, KATNBL1P1, RP4-813F11.3, DEFB104B, RP11-167P22.5, CH17-13I23.1, RP3-474G15.1, SYT6, RP11-218D6.3, RP11-488I4.2, PIEZO1P2, DPPA2P2, DUX4L35, CTD-3233P19.8, PSMA6P3, RP11-215I16.1, RP11-200A13.3, AC023128.2, CTD-2119L1.1, SYCN, MTCO1P5,
RP11-118B18.3, KLF4P1, RP11-204M4.1, H2BW1, RP11-580P21.1, DEFB104A, RP11-795A2.3, RP4-725K1.1, FRG2FP, SIGLEC31P, RP4-560B9.6, CHCT1, RPL17P35, TUBB8P2, SAGE4P, AC005758.1, RP11-405F3.2, RP11-255M6.1, RPL21P133, CLNS1AP1, RP11-325K19.3, RPL7AP69, NIFKP1, RP11-776K3.1, DYDC2,
RP1-128M12.3, OR2D2, RP11-140C5.3, PRAMEF10, CTD-2542C24.3, ACTR6P1, RP11-119F7.6, RP5-1166A24.1, OR2B7P, EXOGP1, RP11-51C14.1, POU5F1P6, AC009313.2, RP11-129I12.3, RP11-1072C15.7, ATP5F1AP4, NEK2P2, COX5BP8, OR2U1P, GLYATL1B, RP11-286H14.2, MRE11P1, RP5-878I13.2, PRAMEF35P, RP11-109G23.1,
HSPA8P20, AC010731.6, FAT1P1, CTD-2117L12.3, AC090625.1, RP11-229A12.2, RP11-179G8.1, OR4D6, GEMIN2P2, GKN3P, OR4A12P, DEFB134, MED15P5, DDX10P1, UQCRBP3, AKAP4, ZPLD1, RP11-185O21.1, FRG2MP, MTND2P18, OR5F1, RP11-302K17.3, CSN2, SAMD7, RP11-1100L3.4,
AC011242.5, FOXE3, AC002984.2, RP5-1033H2.1, RP11-522B15.1, BTBD10P1, RP11-166J22.1, RP11-375N9.2, SPINT5P, RPSAP23, FAM90A28P, YME1L1P1, SPMIP7, RP11-540B6.2, CTD-3018O17.6, RP11-39H3.1, RP11-432M8.10, HYAL6P, RP11-665E10.5, AC128677.3, CTD-2299I21.1, RP11-460G11.2, RPL38P1, ARL2-SNX15, RPS3AP2
